# post-mRNA release spliceosomal complex

Organism: Homo sapiens
Source: Harmonizome dataset GO Cellular Component Annotations 2023
Set type: cellular component
Association: gene-cellular component associations from curated gene annotations
Measurement: association by literature curation

A spliceosomal complex that is formed following the release of the spliced product from the post-spliceosomal complex and contains the excised intron and three snRNPs, including U5. (Gene Ontology, GO_0071014)

Genes (10):
CCDC12, CRNKL1, CWF19L1, CWF19L2, GCFC2, ISY1, SYF2, TFIP11, XAB2, YJU2B

Link: http://amigo.geneontology.org/amigo/term/GO:0071014
